Organism: Homo sapiens
Source: Enrichr library PFOCR Pathways 2023
Set type: genes read from a pathway figure of a published paper
Resource: https://pfocr.wikipathways.org/

Genes (45):
- APC (APC regulator of Wnt signaling pathway)
- AURKB (aurora kinase B)
- CAPZA1 (capping actin protein of muscle Z-line subunit alpha 1)
- CCNA1 (cyclin A1)
- CCNA2 (cyclin A2)
- CCNB1 (cyclin B1)
- CCNB1-PS
- CCNB2 (cyclin B2)
- CCNB3 (cyclin B3)
- CCND2 (cyclin D2)
- CCNH (cyclin H)
- CDC20 (cell division cycle 20)
- CDC25A (cell division cycle 25A)
- CDC25B (cell division cycle 25B)
- CDC25C (cell division cycle 25C)
- CDK1 (cyclin dependent kinase 1)
- CDK2 (cyclin dependent kinase 2)
- CDK4 (cyclin dependent kinase 4)
- CDK6 (cyclin dependent kinase 6)
- CDK7 (cyclin dependent kinase 7)
- CDKN1B (cyclin dependent kinase inhibitor 1B)
- CDKN2B (cyclin dependent kinase inhibitor 2B)
- CDKN2C (cyclin dependent kinase inhibitor 2C)
- CDKN2D (cyclin dependent kinase inhibitor 2D)
- CEND1 (cell cycle exit and neuronal differentiation 1)
- COX7C (cytochrome c oxidase subunit 7C)
- CRB2 (crumbs cell polarity complex component 2)
- CRB3 (crumbs cell polarity complex component 3)
- EDA (ectodysplasin A)
- FAM50A (family with sequence similarity 50 member A)
- LATS2 (large tumor suppressor kinase 2)
- MAP4K4 (mitogen-activated protein kinase kinase kinase kinase 4)
- MOB1A (MOB kinase activator 1A)
- MOB1B (MOB kinase activator 1B)
- MST1 (macrophage stimulating 1)
- NF2 (NF2, moesin-ezrin-radixin like (MERLIN) tumor suppressor)
- PLK1 (polo like kinase 1)
- SAV1 (salvador family WW domain containing protein 1)
- SCRIB (scribble planar cell polarity protein)
- TAFAZZIN (tafazzin, phospholipid-lysophospholipid transacylase)
- TEAD1 (TEA domain transcription factor 1)
- TEAD4 (TEA domain transcription factor 4)
- TEF (TEF transcription factor, PAR bZIP family member)
- UBE2C (ubiquitin conjugating enzyme E2 C)
- YAP1 (Yes1 associated transcriptional regulator)

Set: PMC5313049 F9
Study: PMC5313049
